Organism: Homo sapiens
Source: Enrichr library PhenGenI Association 2021
Set type: genes mapped to variants associated with a trait
Resource: https://www.ncbi.nlm.nih.gov/gap/phegeni

Genes (21):
HCG4P4, CIITA, HLA-U, WASF5P, MECOM, HLA-DRB1, ITGA9, CDKN2B-AS1, GAB1, CLPTM1L, HCG4P5, MOG, USP38, ZFP57, LINC00327, SUMO2P1, ZDHHC20P1, HLA-B, HLA-A, TNFRSF19, HLA-DQA1

Gene set: Nasopharyngeal Neoplasms
